Organism: Homo sapiens
Source: Harmonizome dataset WikiPathways Pathways 2024
Set type: pathway
Association: protein-pathway associations from curated pathways
Measurement: association by literature curation

Genes (154):
ADIPOQ, ADIPOR1, ADIPOR2, AKT1, AKT2, AKT3, ATF4, BAK1, BAX, BBC3, BCL2L11, BID, CASP3, CASP7, CASP8, CCL2, CDC42, CEBPA, COX4I1, COX4I2, COX5A, COX5B, COX6A1, COX6A2, COX6B1,
COX6B2, COX6C, COX7A1, COX7A2, COX7A2L, COX7B, COX7B2, COX7C, COX8A, COX8C, COXFA4, COXFA4L2, CXCL8, CYC1, CYCS, CYP2E1, DDIT3, EIF2AK3, EIF2S1, ERN1, FAS, FASLG, GSK3A, GSK3B, IKBKB,
IL1A, IL1B, IL6, IL6R, INS, INSR, IRS1, IRS2, ITCH, JUN, LEP, LEPR, MAP3K11, MAP3K5, MAPK8, MAPK9, MLX, MLXIP, MLXIPL, MT-CO1, MT-CO2, MT-CO3, MT-CYB, NDUFA1, NDUFA10,
NDUFA11, NDUFA12, NDUFA13, NDUFA2, NDUFA3, NDUFA5, NDUFA6, NDUFA7, NDUFA8, NDUFA9, NDUFAB1, NDUFB1, NDUFB10, NDUFB11, NDUFB2, NDUFB3, NDUFB4, NDUFB5, NDUFB6, NDUFB7, NDUFB8, NDUFB9, NDUFC1, NDUFC2, NDUFC2-KCTD14,
NDUFS1, NDUFS2, NDUFS3, NDUFS4, NDUFS5, NDUFS6, NDUFS7, NDUFS8, NDUFV1, NDUFV2, NDUFV3, NFKB1, NR1H3, NR1H4, PIK3CA, PIK3CB, PIK3CD, PIK3R1, PIK3R2, PIK3R3, PKLR, PPARA, PRKAA1, PRKAA2, PRKAB1,
PRKAB2, PRKAG1, PRKAG2, PRKAG3, RAC1, RELA, RXRA, SDHA, SDHB, SDHC, SDHD, SMAD7, SOCS3, SREBF1, TGFB1, TNF, TNFRSF1A, TRAF2, UQCR10, UQCR11, UQCRB, UQCRC1, UQCRC2, UQCRFS1, UQCRH,
UQCRHL, UQCRQ, VCAM1, XBP1

Gene list: Nonalcoholic fatty liver disease
Link: https://www.wikipathways.org/pathways/WP4396.html
